Organism: Xenopus tropicalis
Source: Alliance of Genome Resources disease annotations
Evidence codes: IEA electronic annotation

Associated genes (1):
- gdf5 (growth differentiation factor 5): implicated via orthology, IEA based on GDF5 (Hsa)

Disease: developmental dysplasia of the hip 1
A developmental dysplasia of the hip that is characterized by a shallow hip socket and that has material basis in variation in the chromosomal region 13q22.
Identifier: DOID:0060931
Synonyms: DDH1
Parent terms: is a autosomal dominant disease; is a developmental dysplasia of the hip
